Gene set: 20679228-TableS4
Species: Homo sapiens
Database: Harmonizome dataset GeneSigDB Published Gene Signatures
Study: PMID:20679228
Link: http://genesigdb.org/genesigdb/signaturedetail.jsp?signatureId=20679228-TableS4
Set type: PubMedID
Association: gene-PubMedID associations by PubMedID of publication reporting gene signature
Measurement: association by data aggregation

Genes (23):
ADGRE1, ADGRE4P, BCL3, CCL3, CCR2, CLEC4C, CLEC4M, CLEC6A, CLEC7A, CSF1R, CYBB, IFITM3, IRF4, LTB, PLXNB2, RELB, S100A4, S100A6, STAT4, TFRC, TLR1, TLR5, TLR7
